Organism: Danio rerio
Source: Alliance of Genome Resources disease annotations
Evidence codes: IEA electronic annotation

Associated genes (2):
- mpdu1a (mannose-P-dolichol utilization defect 1a): implicated via orthology, IEA based on MPDU1 (Hsa)
- mpdu1b (mannose-P-dolichol utilization defect 1b): implicated via orthology, IEA based on MPDU1 (Hsa)

Disease: congenital disorder of glycosylation If
A congenital disorder of glycosylation I that is characterized by psychomotor delay, seizures, failure to thrive, and cutaneous and ocular anomalies and has material basis in homozygous or compound heterozygous mutation in the MPDU1 gene on chromosome 17p13.
Identifier: DOID:0080558
Synonyms: CDG1F; CDG If; CDGIf; congenital disorder of glycosylation 1f; congenital disorder of glycosylation type 1F; congenital disorder of glycosylation, type IF
Parent terms: is a congenital disorder of glycosylation type I; is a autosomal recessive disease
